Organism: Homo sapiens
Source: DGIdb

Targets (5):
- HCN1 (hyperpolarization activated cyclic nucleotide gated potassium channel 1): blocker; GuideToPharmacology
- HCN2 (hyperpolarization activated cyclic nucleotide gated potassium and sodium channel 2): blocker; GuideToPharmacology
- HCN3 (hyperpolarization activated cyclic nucleotide gated potassium channel 3): blocker; GuideToPharmacology
- HCN4 (hyperpolarization activated cyclic nucleotide gated potassium channel 4): blocker; GuideToPharmacology
- MALAT1 (metastasis associated lung adenocarcinoma transcript 1): TTD

Compound: CILOBRADINE
